Organism: Caenorhabditis elegans
Source: TFLink, small- and large-scale evidence

Targets (1868):
npp-14, bath-40, exos-3, snpn-1, pbs-2, wrb-1, dnc-2, dnc-3, pals-22, arp-11, nola-3, trap-2, ubxn-1, snr-6, reps-1, ins-35, rps-12, vdac-1, eif-1.A, tcer-1, unc-94, ech-4, eif-2Bbeta, com-1, fbxb-58,
cyn-8, glrx-10, dhs-14, dagl-2, mbtr-1, mett-10, dlc-1, tag-266, rict-1, mec-10, csn-1, acs-19, taf-12, tfg-1, mig-5, cdt-2, clip-1, emb-8, atm-1, nlt-1, idhb-1, gpa-1, let-805, wdr-60, hgap-1,
clh-5, vnut-1, rom-4, hda-11, ccf-1, lin-59, metr-1, nrde-2, rde-10, frpr-14, tent-5, oga-1, plc-3, rps-28, mam-2, blmp-1, lpd-2, hgo-1, dnj-22, ile-2, rpb-7, pho-11, nhr-255, larp-5, eef-1B.2,
fbxa-54, mcm-6, osgl-1, swsn-3, dhs-25, sec-5, epg-6, hmg-20, vab-10, lin-28, clu-1, mcm-7, phf-14, rpl-17, srv-7, ogt-1, uri-1, sptf-2, abhd-5.2, phb-1, dnc-1, nifk-1, mrt-2, lsy-13, spas-1,
hsr-9, tag-322, rpa-2, ned-8, gst-43, slc-25A32, drd-1, pqn-71, pabp-2, stip-1, sas-5, tub-2, nduf-2.2, rpl-9, try-5, plp-2, gly-7, crb-3, unc-69, mcu-1, gcna-1, cgh-1, srr-10, mes-4, ima-2,
ugt-7, ints-8, rfl-1, erfa-3, pars-2, rha-2, mex-1, aly-2, pir-1, tipn-1, pqbp-1.1, elo-1, col-72, ifbp-1, rpl-8, dhs-9, ced-9, rpl-13, ckb-4, cox-6C, orc-5, rad-8, ify-1, btb-17, math-18,
pisy-1, dnj-28, hpr-9, atg-18, metl-17, asb-2, rpn-13, rbx-1, acs-21, mtm-5, rbg-1, dld-1, sre-23, ahcy-1, pifk-1B, pyk-2, aco-2, ttb-1, cdk-1, nstp-10, hphd-1, pig-1, jtr-1, ccar-1, hrpa-1,
rpb-11, rps-9, cnnm-2, spcs-2, cox-5A, cul-4, lpd-7, fbxc-33, rsp-6, cids-2, sta-2, rom-1, pbs-4, egg-5, hint-3, atg-16.1, vps-60, etr-1, rbg-2, ugt-64, ufd-2, vps-28, prk-2, bub-1, cmd-1,
snx-13, rpb-10, dpl-1, smu-1, atl-1, jun-1, fbxa-3, snrp-40.1, pas-4, wht-3, air-1, rps-10, mrpl-12, rbpl-1, spc-1, bed-1, tol-1, mrpl-47, gakh-1, rbm-39, bir-2, nxf-1, metl-6, mcd-1, arid-1,
lim-8, rbm-12, mtss-1, rde-3, trpl-5, ppm-1.H, dcp-66, taf-7.2, his-41, vha-13, stc-1, hpo-29, emb-1, pkd-2, col-38, dpy-23, pop-1, ift-81, let-858, unc-85, mev-1, lpd-6, wdfy-2, cee-1, ges-1,
sdc-2, trap-4, spe-48, myrf-1, ubxn-2, spp-8, hsp-90, fce-2, tcab-1, alh-4, eftu-2, pdp-1, rpia-1, pnn-1, dhs-2, cgt-2, syx-5, taf-3, rheb-1, cdt-1, sre-48, hpo-8, srd-44, pbrm-1, srz-62,
cyp-33C4, snx-1, nhr-104, lin-36, acl-6, scav-6, vps-32.1, acox-3, aat-4, rsp-5, akt-2, pqn-51, eif-3.J, xpb-1, dnj-23, sup-35, mex-5, elt-2, tag-65, mccc-1, pqn-59, hacd-1, ttr-45, rpn-5, eor-2,
let-391, ubc-3, san-1, rpl-32, atg-9, nol-58, mrps-21, gln-3, aakb-2, lem-4, hrpf-1, cdkr-3, lact-9, scl-2, algn-10, sma-2, rps-26, spe-6, sftd-3, jmjc-1, timm-17B.1, hat-1, arx-5, pafo-1, cct-2,
ppm-1.G, spk-1, fbxa-63, hrpk-1, pck-2, col-71, kin-3, trm-2A, daf-15, sir-2.2, cisd-3.1, pab-2, tba-7, dnj-19, pdr-1, thoc-7, lst-4, trap-3, sec-61.B, timm-23, rpt-5, cyn-11, fbxa-158, vrp-1, lin-5,
ints-1, sucl-1, patr-1, tbc-11, cdc-6, nipa-1, prmt-9, rad-54.L2, ints-6, copz-1, dohh-1, aars-2, pbs-1, pph-4.1, npp-19, vps-33.1, dus-2, edc-4, rpl-5, cisd-3.2, rme-4, rpl-21, fkb-7, pqn-70, rbm-28,
ints-11, eif-1, rsu-1, rpn-6.1, ftt-2, smcl-1, sax-1, zipt-11, htz-1, aak-2, set-4, nprt-1, acox-1.1, mrpl-35, cls-2, nrd-1, lep-2, rec-8, fbxa-190, prx-19, psf-3, kel-1, rhy-1, ani-1, ari-1.4,
maea-1, wdr-5.3, ags-3, vig-1, snb-1, cnb-1, mdt-18, unc-108, frm-4, pph-5, ppk-3, hsp-1, gei-14, cyk-3, cyc-1, nhr-47, chil-24, rom-5, eaf-1, itsn-1, unc-14, cct-5, rpb-3, glt-3, cpna-3,
let-754, btf-1, app-1, nhr-202, ctf-8, malt-1, pen-2, ret-1, exos-8, efl-1, cpz-2, lys-8, polh-1, frg-1, lin-61, tim-1, FKBP-2, pfd-6, sip-1, cebp-1, clsp-1, dnj-20, fib-1, tag-124, chst-1,
orc-3, iff-1, fau-1, suf-1, nucb-1, clec-104, dut-1, let-721, cogc-6, aps-3, rsa-1, mes-6, let-630, lpd-3, ppm-1.A, swp-1, wdr-46, cct-8, lig-4, ppfr-2, abhd-11.2, ifc-2, unc-61, cebp-2, set-17,
eif-2Bdelta, cct-7, arv-1, pas-5, lin-66, ifg-1, ins-39, mib-1, rsp-1, sel-9, rgr-1, maph-1.1, farl-11, col-2, sqst-5, inx-13, psf-1, ppm-2, rbm-3.2, maa-1, rpl-29, aagr-2, tsp-2, hip-1, snr-4,
klc-1, rpn-9, rpl-11.2, gfl-1, dpy-30, chd-7, sti-1, cnt-1, athp-1, shpk-1, hmgr-1, rsr-1, lsy-2, tre-1, rpt-1, pdi-3, rsp-7, rpl-35, rnh-2, sdhd-1, col-63, cpi-2, sur-2, mdf-2, vha-9,
mpz-5, gst-42, npp-10, ego-2, cfim-1, sys-1, kbp-5, nhr-119, rpn-2, fbxc-44, tomm-20, bmy-1, mrps-35, mrp-5, rpl-6, tkt-1, capg-2, evl-18, polk-1, fan-1, sars-2, ani-3, ttr-41, egli-1, rbm-7,
ceh-92, cpf-2, erm-1, tufm-1, apm-1, mrpl-16, plk-1, rbd-1, snf-6, pptr-2, bath-38, rpl-4, dhhc-7, exos-4.1, eif-2gamma, icp-1, ppgn-1, eif-3.B, nog-1, suds-3, ufbp-1, his-3, dnj-13, pfd-3, ztf-3,
eif-3.E, dnj-12, memb-1, gmps-1, cdc-73, mrpl-44, trpp-10, ccm-3, cyk-4, ubr-4, scc-2, ncap-1, vpat-1, crt-1, acy-1, cyld-1, aex-1, nhr-32, nhr-156, natb-1, mcm-10, act-3, twf-2, rpl-7A, gad-1,
rps-23, gbh-2, unc-23, sftb-2, bath-42, nefr-1, act-2, haf-3, rod-1, urm-1, ergi-3, clc-1, fmo-5, madf-2, rps-21, hyls-1, marb-1, klp-19, plp-1, lmtr-3, cogc-8, haf-2, atg-3, lcmt-1, fars-1,
snu-66, mdt-19, phip-1, plrg-1, zfp-1, fbxb-85, lig-1, fbxa-59, hsp-110, mrpl-55, dhs-1, cars-1, oac-3, nxt-1, ccz-1, dnj-10, lex-1, romo-1, cpn-3, tbg-1, abhd-12, ndx-6, csc-1, sep-1, mcm-3,
wip-1, mre-11, sri-5, tmem-107, mis-12, nuo-2, sftb-1, pdhk-2, lin-9, dli-1, gbf-1, pals-31, spt-16, smgl-2, pix-1, hrpf-2, rps-7, srh-269, knl-3, umps-1, coa-4, frl-1, kup-1, gss-1, cra-1,
mpdu-1, enu-3.1, cyp-33C5, rps-17, pcaf-1, rft-2, rpsa-1, gsr-1, ruvb-2, his-72, usp-39, npp-5, vars-1, lin-13, mcm-4, mak-2, fbxa-4, lec-9, btb-9, dhhc-4, par-2, ubl-5, mboa-2, ubc-7, imp-2,
nol-14, sin-3, cye-1, odr-4, aqp-10, nhr-69, vpr-1, arrd-7, lin-53, dars-1, nud-1, algn-5, sar-1, his-35, pgam-5, apg-1, unc-52, prp-19, tads-1, mff-2, mcm-5, bigr-1, ehbp-1, nhr-132, rab-18,
sri-17, krr-1, rpac-19, mma-1, lsm-6, atad-3, rpb-12, ets-6, cpf-1, rsa-2, paa-1, ska-3, mlcd-1, sre-1, usp-3, ife-3, clic-1, zip-1, gst-38, mlc-5, pqn-27, hmg-4, npp-18, chk-1, dao-4,
eif-3.C, spo-11, dcn-1, rab-1, mrps-25, kvs-3, cyn-4, kle-2, rpl-18, spt-5, elb-1, impt-1, mpst-3, dhs-8, mppb-1, lipl-7, nhr-56, usp-5, eif-3.G, set-21, mec-6, lys-7, prpf-4, pde-12, seip-1,
tag-123, cls-3, fnta-1, gsp-2, ucr-2.2, cap-1, trap-1, clec-51, mel-32, kbp-3, tom-1, cyc-2.1, C51G7.1, nstp-6, nasp-2, exoc-7, kel-3, sld-2, supr-1, alh-12, wve-1, mys-1, fat-3, elo-2, phb-2,
rpl-24, cox-14, glit-1, tomm-40, dog-1, nol-6, nlp-4, ugt-49, vps-37, moag-4, ctsa-1.2, cox-16, clec-41, imb-1, met-1, xdh-1, tag-30, zfp-3, nhr-85, tsp-12, slrp-1, srpa-68, ckc-1, crn-1, rps-8,
gst-44, egl-30, dpy-26, cdk-12, ekl-6, rbmx-2, ugtp-1, lsm-1, shc-1, kin-14, dlg-1, aps-1, emr-1, wrm-1, panl-3, cyp-13A1, imb-2, rpl-3, strm-1, ceh-38, tost-1, cox-4, knl-1, bath-5, sop-3,
air-2, sec-16A.1, clec-205, fbxa-90, strl-1, sma-10, uev-1, pri-1, enpl-1, bre-4, lgg-3, hxk-2, klp-18, mdf-1, dnsn-1, pgp-2, cJTB-like, ire-1, jmjd-1.2, cdk-11.2, eif-3.H, sfxn-1.5, acl-1, acl-2, unc-40,
unc-59, gsy-1, chaf-1, dpm-3, pfd-1, sfxn-1.2, algn-13, rps-5, hcp-4, alg-5, larp-1, col-185, hel-1, cpz-1, npp-8, cpr-3, nhr-131, emb-27, taf-8, mrps-28, rbm-3.1, smr-1, pqn-80, srh-16, arf-6,
mans-3, nhr-142, pqn-20, unc-51, akap-17A, lin-40, plpp-1.3, ptp-2, nsf-1, mpz-3, mrpl-1, cyn-3, nra-2, lin-46, mdt-1.2, mrck-1, emc-6, nhr-291, rpl-10a, smo-1, swsn-1, angl-1, gcy-28, rpn-11, fbxa-136,
spr-2, his-2, ceh-39, wee-1.3, dhc-3, rpl-23A.2, ctf-4, men-1, cyn-10, exos-2, rpl-26, hcp-3, adah-1, gst-19, cogc-4, taf-4, ttc-37, lgg-2, coa-3, nhr-116, pcrg-1, pha-4, his-24, copb-2, bub-3,
sop-2, syf-1, ant-1.1, mrpl-39, fkb-6, cdc-48.1, hpo-18, btbd-10, oac-54, lis-1, tpa-1, twk-33, dhhc-9, spdl-1, cdk-5, acdh-9, trm-1, cdk-7, rpl-36A, eel-1, mes-2, attf-3, skpt-1, gst-27, kbp-1,
pdi-2, srd-4, swd-2.2, moe-3, suco-1, atf-4, rpl-35A, mekk-3, ugt-33, asg-2, let-70, aspm-1, ama-1, trr-1, sas-4, nuo-1, abhd-3.2, cdc-14, sqv-6, capg-1, cyn-15, dpy-27, vps-24, mbf-1, daf-18,
icln-1, nhr-228, dhs-11, ech-1.2, cyb-3, snt-2, act-1, egl-44, fcd-2, gna-1, srz-97, pola-1, epg-8, sly-1, ima-1, gtbp-1, xbp-1, rbm-25, gei-6, pus-1, smc-4, cbp-1, dpy-22, dph-2, aex-4,
oac-7, hrpu-1, rps-20, mafr-1, sma-3, din-1, pals-6, pro-1, btb-16, npp-13, pro-3, rps-4, pqn-87, sod-2, taf-6.2, teg-4, hmg-1.1, abcf-2, ifc-1, dif-1, npp-16, gly-5, simr-1, tdo-2, haf-6,
rnr-1, cox-5B, pif-1, coh-1, sgt-1, alh-1, rpl-38, npp-12, sqd-1, gfm-1, skih-2, ubr-5, mrs-2, sec-12, smg-8, let-383, eef-1B.1, cyb-1, swsn-6, figl-1, mdt-6, exos-9, fld-1, mask-1, eif-3.I,
evl-14, syf-2, cope-1, mrpl-45, gpr-2, slc-36.3, arrd-18, clec-150, vps-33.2, nduf-9, zwl-1, tiar-1, dad-1, rpb-6, mut-7, allo-1, aha-1, tofu-6, tag-342, rbx-2, smc-3, teg-1, rpl-31, nath-10, str-39,
clec-57, tofu-5, eef-1G, pbs-7, nsun-1, Y74C10AM.1, fat-4, lgc-25, rpl-12, bckd-1A, ints-2, rsr-2, chaf-2, mrrf-1, osta-3, pri-2, cdk-2, rcor-1, clec-72, ceclc-5, thoc-3, rpl-10L, trpl-2, ltah-1.2, tbcb-1,
rrf-3, ddx-15, fbxc-23, num-1, mrpl-9, coq-1, mrps-16, tir-1, mrpl-2, rpl-28, ttr-37, npp-9, pfs-2, efr-3, lgc-52, pole-4, spat-2, tag-72, mrpl-49, sel-10, rpt-3, his-1, ric-19, hcp-6, adr-1,
eas-1, col-8, zoo-1, ptrn-1, rsl-24D1, rocf-1, twk-13, lrk-1, aipl-1, idha-1, rad-23, rpl-19, clec-143, nhr-130, ostf-4, sptf-3, rbr-2, rde-2, rpt-6, brc-1, ess-2, clec-87, isy-1, ufc-1, ragc-1,
nars-1, nsun-5, xpa-1, unc-33, toe-1, sco-1, daf-10, cct-6, rme-8, mans-1, mog-4, rsd-3, atp-3, clec-53, npp-1, mcm-2, taf-11.3, sqv-3, cyp-37B1, clec-42, pdi-6, nol-56, eif-2Bgamma, calf-1, npp-15,
dna-2, cic-1, ekl-4, arrd-19, dbt-1, snpc-1.1, hmg-6, inx-12, swt-4, cyn-1, saps-1, rpn-7, phf-10, gbh-1, swsn-4, set-2, pinn-1, dcaf-1, fbxa-138, npp-22, har-1, paqr-1, clec-43, cyp-35C1, let-504,
git-1, coel-1, gex-3, hst-1, npp-21, tdp-1, bath-36, nhr-203, nspe-8, rps-29, aip-1, pak-2, lin-54, baf-1, hpo-11, cri-3, ech-5, riok-1, plc-4, srh-17, cyp-35A2, algn-14, sdha-1, icd-1, nfyc-1,
ugt-61, sas-6, sph-1, atf-7, sec-16A.2, hrpu-2, rbm-5, tin-13, mel-28, lbp-3, rab-39, ras-1, gst-36, sdz-1, sod-1, cdc-7, snr-3, spr-1, attf-2, ubc-12, pqn-42, hpr-17, apb-1, ddx-17, gcn-1,
srh-2, snr-2, ucr-1, mboa-7, rbbp-5, pph-4.2, pmt-1, sel-5, ztf-9, agef-1, blos-4, dnj-14, mif-3, ints-5, mai-2, clec-241, mek-5, rsp-2, rpl-41.2, imb-3, fbxa-128, qars-1, npp-23, mdt-22, pud-3,
fbxc-19, tank-1, hinf-1, dxbp-1, tsfm-1, pigm-1, ppm-1.D, Y54G9A.7, nhr-49, pas-3, zipt-9, did-2, rnp-2, rars-1, aps-2, rnf-121, epg-7, sax-2, ndc-80, prp-21, ifet-1, alg-2, arx-6, pvf-1, rde-4,
tos-1, ife-2, cash-1, rplp-0, akap-1, fum-1, nuaf-1, tag-96, ttx-7, mrpl-17, klp-15, ncbp-2, tomm-7, sec-61.A, rad-51, gly-9, pqn-21, nep-26, hrpr-1, ssb-1, cul-3, utp-20, ttc-4, cogc-2, cup-14,
xrep-4, atg9, atx-2, sec-31, cogc-3, pcp-1, cox-6B, aka-1, rfc-2, gpr-1, rsp-8, ppfr-1, rps-6, unc-119, rpl-22, tag-280, sir-2.1, perm-3, cku-80, spcs-3, cox-6A, lsm-5, bag-1, cmt-1, ufm-1,
eef-1A.1, sec-61.G, mut-15, rpl-18A, ddx-19, rps-2, txdc-9, hcf-1, spd-1, cyp-33E3, rcq-5, sma-9, tgn-38, hlh-30, hmg-1.2, dhrs-4, hmit-1.1, lem-3, him-17, rab-7, slc-25A42, ska-1, nhr-34, lido-7, rps-18,
dhhc-10, rae-1, gpap-1, cpsf-1, dhs-3, hasp-1, scyl-1, cyn-7, sod-4, sams-3, rnp-6, dlst-1, ugt-19, emb-4, hcp-1, puf-9, tmed-10, tag-77, cyp-43A1, dao-5, gcn-2, mtm-9, pms-2, rpc-1, lir-3,
vps-4, tbck-1, rbg-3, nmad-1, hira-1, metl-2, thoc-5, rha-1, vha-15, serp-1.1, pole-1, mcrs-1, rmh-2, magi-1, rgs-5, hut-1, algn-6, abtm-1, tbc-14, prp-8, cdgs-1, tin-9.2, rfc-4, rga-4, nhl-2,
rfc-1, pbs-3, szy-20, ldp-1, pcca-1, ehs-1, dnj-29, gst-20, spd-5, agt-2, dnj-5, brd-1, ifp-1, tofu-1, fust-1, manf-1, nas-29, phm-2, nurf-1, tars-1, nac-1, lin-15B, rpn-3, eif-6, mrpl-20,
uggt-1, aat-3, idhg-1, misc-1, fah-1, tpp-2, nhr-68, rbc-2, rps-15, arrd-3, spat-1, ahsa-1, scc-1, mrps-17, smc-5, rrsr-1, lpd-9, nhr-65, nhx-5, ttc-7, mtm-3, sucl-2, cysl-3, calu-2, skn-1,
ccch-3, lsm-7, cept-2, ubc-6, exo-1, nuo-6, mog-3, cyp-33A1, snap-1, madf-8, cdl-1, hmgs-1, ekl-1, slc-30A9, pch-2, polq-1, nhr-48, ymel-1, clp-2, ect-2, isw-1, fkb-2, aqp-9, ccdc-47, csa-1,
rps-14, cdc-37, vps-39, piit-1, ran-5, lin-38, mrg-1, zip-4, ubxn-6, sptl-2, ile-1, pfd-4, cest-10, gbas-1, cfim-2, dsh-2, grk-1, set-16, orc-1, cpt-2, pbo-6, mrps-7, xnd-1, meg-3, rde-8,
gmn-1, cest-13, cup-5, hil-7, fbxb-88, iscu-1, lron-10, aakg-5, natc-1, jmjd-4, dvc-1, fubl-2, fncm-1, rtfo-1, nhl-3, uba-5, prx-6, ivns-1, dnj-1, ncbp-1, hst-2, chin-1, sor-3, srh-89, ubq-2,
rpl-14, tba-2, tag-340, chch-3, xpo-2, zhit-1, nspc-17, mnat-1, drr-2, lmd-1, copd-1, enu-3.2, rpl-34, sec-3, immp-1, tyr-3, sws-1, bmk-1, rpl-39, mrpl-23, glr-6, dnj-9, cacn-1, sqv-4, cel-1,
ucr-2.1, smu-2, rpoa-1, ubh-4, rfp-1, pcmd-1, tin-9.1, ruvb-1, pcn-1, sna-2, rps-11, symk-1, arx-7, ints-4, gst-33, fzy-1, tag-267, rps-3, prcc-1, ubc-18, spp-5, mars-1, hda-6, vbh-1, spn-4,
idh-2, ubc-19, top-2, kbp-4, nhr-97, ddp-1, micu-1, mrps-31, cnk-1, wwp-1, ztf-7, eef-2, tag-281, rack-1, acdh-13, coq-5, hsp-6, npp-6, mtcu-2, mrpl-15, fkb-1, hpo-35, nhr-227, bath-41, iff-2,
bre-5, daf-31, ubql-1, scav-3, rpl-23, unc-45, unc-50, sec-24.1, bcl-7, lgg-1, twk-10, syp-2, emb-5, pmp-3, btb-4, icd-2, sup-46, npp-20, pash-1, lin-7, dnj-11, eif-3.D, rpt-4, ctr-9, ran-4,
uggt-2, rtcb-1, ssup-72, spe-39, mdh-2, metl-1, nrde-4, npp-7, folt-3, mix-1, immt-1, hach-1, hcp-2, copa-1, twk-5, zen-4, ced-5, ipla-3, cwc-15, cap-2, gfi-3, rec-1, rsp-3, taf-10, tsn-1,
cav-2, dot-1.1, tbcd-1, lin-45, abcf-3, cyl-1, fipr-17, madf-11, rpl-15, cox-10, rpt-2, lin-49, mrpl-37, sqst-3, gob-1, rps-3A, ntl-11, pigb-1, fbxb-7, let-716, mig-22, kin-1, hex-3, rib-2, ufd-3,
mppa-1, irg-3, coh-3, uaf-2, cyk-7, try-3, him-10, copg-1, chmp-7, ung-1, rps-15A, hpo-9, rps-27A, spd-2, col-117, spg-7, alh-9, rpb-8, maph-1.3, bli-6, aex-5, pals-14, csb-1, mrps-18C, zip-3,
rpl-36, dmd-7, ksr-2, bath-43, ndk-1, math-33, erh-1, npp-3, mrpl-40, aakg-4, jhdm-1, aqp-11, ltd-1, abce-1, mog-5, pfd-5, fbxc-29, fem-2, elpc-2, rab-5, wapl-1, rps-19, vha-16, ubc-9, sam-4,
erfa-1, wdr-48, rnf-1, atp-1, gtsf-1, sym-3, zip-11, cct-1, nmt-1, cey-2, mics-1, nduf-6, usip-1, nbet-1, snpc-4, rpn-12, toe-2, usp-14, mesp-1, hsp-60, ilkp-1, cest-5.1, acin-1, tbb-1, crh-1,
hpo-12, dscc-1, mrpl-18, ears-2, sym-4, SRP54, tftc-1, mrps-34, mtx-1, arp-1, egl-13, madf-10, usp-48, txbp-3, sma-5, nit-1, ran-3, mrps-24, clec-78, nhr-13, tmed-1, smg-2, agl-1, snpc-3.4, zyg-1,
pkc-3, nos-3, frm-10, atp-5, eri-5, vha-1, set-26, tasp-1, grld-1, pqn-41, hsp-3, mel-46, ntl-2.1, cdk-9, sms-2, ugt-20, ints-9, grp-1, fbxa-60, cor-1, rpl-37A, saeg-2, tufm-2, prmt-1, rrp-1,
smgl-1, ave-1, pals-19, ugt-58, nmat-2, bir-1, tyms-1, rps-25, clpp-1, daao-1, math-41, nyn-2, nhr-8, nape-1, mrpl-28, par-5, dpf-3, spe-46

Transcription factor: gmeb-1 (SAND domain-containing protein)
